Set: mink1
Species: Homo sapiens
Database: Harmonizome dataset GeneRIF Biological Term Annotations
Description: misshapen-like kinase 1. This gene encodes a serine/threonine kinase belonging to the germinal center kinase (GCK) family. The protein is structurally similar to the kinases that are related to NIK and may belong to a distinct subfamily of NIK-related kinases within the GCK family. Studies of the mouse homolog indicate an up-regulation of expression in the course of postnatal mouse cerebral development and activation of the cJun N-terminal kinase (JNK) and the p38 pathways. Alternative splicing occurs at this locus and four transcript variants encoding distinct isoforms have been identified. [provided by RefSeq, Jul 2008] (NCBI Entrez Gene Database, 50488)
Set type: biological term
Association: gene-biological term associations from literature-supported statements describing functions of genes
Measurement: association by literature curation

Genes (3):
MINK1 PRICKLE1 PRICKLE2
